Organism: Homo sapiens
Source: ChEA3 tissue library, ovary
Content: genes co-expressed with the factor in samples of this tissue

Co-expressed genes (300):
GRIN1, ZKSCAN7, ADH5P3, TAAR8, OR8B3, CH17-125A10.1, BRINP1, PLN, FAM74A4, RP4-614C10.5, NANOGP7, OR6N1, TUBBP6, MAPK14, OPN1MW, PPP1R26P4, NEU2, RP11-54D18.2, ARHGAP36, POLR2J4, RP11-640N20.6, DAGLA, RP11-74E24.2, EIF4BP8, ANP32D,
SPMIP9, DNM1P30, RP1-20N18.4, EPHA6, IPPKP1, GS1-388B5.4, RP11-497J7.2, RP11-96L14.8, LMAN1L, OR4K3, RP11-475I24.7, RP11-349A22.2, OR9G9, RPS4XP4, KCNK16, OR8A2P, ABCD1P4, RP11-528A10.1, RABEPKP1, OR1J4, MTCYBP11, PES1P1, AC079781.8, RP11-440I14.4, OR5L1,
RP11-261C10.7, PSMC1P6, OR11Q1P, AC017104.4, CACNG2, ABC7-481722F1.1, KRT19P3, AC004899.3, MTCO1P54, CHRNA3, RP11-545A16.3, ASS1P4, ANKRD54P1, FAM24A, DUX4L34, RBPMS2P1, ARL2BPP3, NACA2, ACP7, IGSF21, RP11-12M9.3, RP11-529H20.3, LRIT2, RCC2P5, AUH,
FCER2, RP11-298C3.2, CEACAMP11, BNIP3P20, FKBP4P7, OR5H14, ERICH4, RP11-1166P10.6, RP11-30M20.1, TSGA10IP, C1orf54, HSDL1, CTRB2, AC125238.3, H2BC16P, RP11-356O24.1, FAM186B, PSAT1P4, RP11-402P6.9, HSFX2, MYO16, RP5-988G15.1, PABPC1P13, RP11-434I12.5, CERKL,
SLC25A1P3, SMG1P7, RP11-167N4.5, CTD-2550O8.7, NLK, RP11-109P14.2, MAPK8IP2, IGKV1D-12, AC020983.5, TPT1P12, DDX3P3, PPFIBP2, PPP6R1, RP11-345J4.3, MRPL9P1, RP11-820K3.2, RPGR, FRMD3, TSPY5P, RP11-292B8.2, RPL26P19, PRAMENP, OR4A21P, UBE2QL1, TMEM74B,
RP4-791K14.2, AC213203.1, AC000077.2, MICOS10-NBL1, PKD2, RPL7P22, PCGF6, FAM222A, UNGP3, RP11-552J9.14, RPL19P20, AMZ2P1, GS1-590J6.2, AC068491.3, TRGV9, AC090283.3, RP11-638L3.4, RP11-707M1.1, OR1F12P, PRSS40A, LARP1BP2, FTLP10, IL40, SLC9B1, OR2M5,
TPRN, EIF4A2P5, HSPB9, PROKR1, AC006014.8, PPARGC1B, TNR, KLK2, FAM234A, NARS1P2, RP11-347C12.3, TMBIM7P, ST8SIA3, PLA2G7, RNF133, NOTO, MTND1P15, ALOXE3, LPAR5, FMN1, RP11-434D2.9, RP11-76E16.2, C5AR2, DNAAF6, IGSF1,
SLC36A2, DLGAP4, CD300LG, ZGPAT, TRIM56, HAND2, HOXC4, GPR179, TRPC7, RP11-542C16.2, CDH26, RBM8B, ZBTB4, GRIA4, BRD7P6, CCDC171, RNF113B, DPY19L2P3, RADX, ALG1L2, AGBL1, HRH2, RP11-402L1.12, AC136289.1, YBX1P4,
ST3GAL1P1, RP11-566K19.9, HEYL, SNTG1, CTB-60B18.23, RAB15, RPL5P1, PRR9, GOLGA6L2, AC064836.3, CDCP2, RP11-10D7.5, REG4, LTO1, RLN1, ADGRF2P, MYOM1, GP2, RAB5B, RP11-56P9.10, DCSTAMP, ARID5A, DMBT1L1, CEACAM19, RP3-382I10.3,
RP11-128B16.5, RP11-390K5.1, RP11-164C12.1, RP3-359N14.1, RP1, RP11-644F5.15, TMPRSS11B, TIGD3, INKA2, KCNA10, RP11-56P9.8, AC002985.3, KRT84, RP11-214N16.2, CARMIL3, RAD54L2, ABC13-47488600E17.1, KCNRG, FAM163A, SHH, ARMC3, FOXA1, STYXL2, RP11-798K23.3, RP11-86K22.1,
KRT33A, AGAP10P, CH17-60O17.7, RPS4XP6, A4GALT, SALL1P1, PRUNE1P1, KRTAP10-9, LYPLA2P2, KRT126P, OR51A9P, SLC25A44, SOST, AC027612.3, OTOA, ABC7-42418200C9.1, CNPY4, SYBU, CCL15, RP11-81A22.5, OR4F16, OR4F29, THEMIS3P, SUPT16HP1, SNRPCP11,
IGKV2OR22-4, IFNA6, LEMD3, HOXC6, TRAV34, CAPN15, USP17L2, MTHFR, HRCT1, METRNL, POU3F4, TMEM191B, TRH, AGBL3, RPL36AP53, ZNF677, GARIN5A, CRX, SLCO5A1, WDR31, RP5-967N21.2, CCNB3P1, RPS17P14, ETV7, GSDMC

Transcription factor: FOXD4L6 (forkhead box D4 like 6)
